Organism: Candida albicans SC5314
Source: Gene Ontology annotations
Aspect: biological process
Evidence codes: IEA electronic annotation

Genes annotated directly (1):
- CAALFM_C111250WA (microtubule-binding protein): acts upstream of or within, IEA

GO term: dynein-driven meiotic oscillatory nuclear movement
Oscillatory movement of the nucleus involved in meiosis I. This oscillatory movement is led by an astral microtubule array emanating from the spindle pole body, and driven by the microtubule motor cytoplasmic dynein.
Identifier: GO:0030989
Synonyms: HNM; horsetail movement; horsetail nuclear movement
Parent terms: is a nuclear migration along microtubule; is a meiotic cell cycle process; part of meiosis I
